# UDP-xylose transmembrane transport

Organism: Dictyostelium discoideum
Source: Gene Ontology annotations
Aspect: biological process
Evidence codes: IEA electronic annotation

The directed movement of UDP-xylose into, out of or within a cell, or between cells, by means of some agent such as a transporter or pore. UDP-xylose is a substance composed of xylose in glycosidic linkage with uridine diphosphate.

Genes annotated directly (1):
- DDB_G0275061 (hypothetical protein): involved in, IEA

Identifier: GO:0015790
Parent terms: is a pyrimidine nucleotide-sugar transmembrane transport
